GO term: ATP/ADP dimethylallyltransferase activity
Species: Arabidopsis thaliana
Database: Gene Ontology annotations
Description: Catalysis of the reaction: delta(2)-isopentenyl diphosphate + ATP = diphosphate + N6-(delta(2)-isopentenyl)adenosine 5'-triphosphate.
Identifier: GO:0052622
Synonyms: adenylate dimethylallyltransferase (ADP/ATP-dependent) activity; adenylate dimethylallyltransferase (ATP/ADP-dependent) activity; ADP/ATP dimethylallyltransferase activity
Parent terms: is a transferase activity, transferring alkyl or aryl (other than methyl) groups
Aspect: molecular function
Evidence codes: IDA direct assay; IEA electronic annotation; ISS sequence or structural similarity

Genes annotated directly (7):
- IPT1 (isopentenyltransferase 1): enables, IDA PMID:15998742; IEA
- IPT3 (isopentenyltransferase 3): enables, IEA; ISS PMID:15998742
- IPT4 (isopentenyltransferase 4): enables, IDA PMID:11479373; IEA
- IPT5 (isopentenyltransferase 5): enables, IEA; ISS PMID:15998742
- IPT6 (isopentenyltransferase 6): enables, IEA; ISS PMID:17062755
- IPT7 (isopentenyltransferase 7): enables, IEA; ISS PMID:15998742
- IPT8 (ATP/ADP isopentenyltransferase): enables, IEA; ISS PMID:15998742
